Transcription factor: Top3beta (Topoisomerase 3beta) (part 2 of 3)
Species: Drosophila melanogaster
Database: TFLink, small- and large-scale evidence

Targets, continued:
CG32767-RB, CG3277, CG32772, CG32782-RC, CG32793, CG32793-RA, CG32806, CG32812, CG32813, CG32813-RC, CG32813-RD, CG32813-RE, CG32815, CG32816, CG32833, CG32847, CG32855, CG32856, CG32919, CG32920, CG3294, CG32944, CG32944-RF, CG32955, CG32982,
CG33017, CG33017-RB, CG33047, CG33056-RE, CG33062, CG33067, CG3308, CG33080, CG33082-RA, CG3309, CG33110, CG33111, CG33116, CG33120, CG33138-RA, CG33142, CG33143, CG33143-RC, CG33144, CG33155, CG33160, CG33160-RA, CG33170, CG33170-RA, CG33171-RE,
CG33172, CG33181, CG33181-RD, CG33199, CG33203, CG33205-RC, CG33205-RH, CG33228, CG33228-RA, CG33230, CG33232-RA, CG33253, CG33256-RA, CG33258, CG33258-RA, CG33260-RB, CG33260-RC, CG33263-RA, CG33268, CG33274-RA, CG33275-RC, CG3328, CG33287-RB, CG33290, CG33296,
CG33296-RA, CG33298, CG33301, CG33301-RA, CG33303-RA, CG33306, CG33329-RB, CG3335, CG3345, CG33453, CG33463, CG33465, CG33465-RB, CG33468, CG33468-RA, CG33469, CG33469-RA, CG33474, CG33474-RA, CG33475, CG33484-RA, CG33493, CG33493-RA, CG33513-RC, CG33514,
CG33515-RA, CG33523, CG33523-RD, CG33543, CG33543-RC, CG33544-RA, CG33555-RA, CG33558-RA, CG3356, CG3358, CG33626, CG33632, CG33635, CG33635-RA, CG33639, CG3364, CG33641, CG33641-RA, CG33647, CG33658, CG33679, CG33679-RA, CG3368, CG33691-RB, CG33695,
CG33700, CG33702, CG33703, CG33714-RA, CG33725, CG33772, CG33777, CG33779-RA, CG33786-RA, CG33791, CG33791-RB, CG33792, CG3386, CG33914, CG33919, CG33922, CG33927, CG33932, CG33934, CG33939, CG33941, CG33947, CG33960-RB, CG33965, CG33977-RA,
CG33981, CG33995, CG33999, CG34001, CG34001-RA, CG34003-RA, CG34007, CG34012-RA, CG34015, CG3402, CG34021, CG34021-RA, CG34022-RA, CG34025, CG34025-RB, CG34026, CG34028, CG34030, CG34033, CG34033-RA, CG34034, CG34034-RA, CG34043, CG34043-RA, CG34045,
CG34045-RA, CG34049-RA, CG34054, CG34054-RA, CG34057-RA, CG3407, CG3408, CG34106, CG34106-RA, CG34107, CG34109, CG34114-RB, CG34114-RC, CG34115, CG34126, CG34126-RB, CG34132, CG34133, CG34134-RA, CG34135, CG34135-RB, CG34136-RA, CG34141, CG34141-RA, CG34144-RA,
CG34148, CG34148-RA, CG34155, CG34159, CG34161, CG34164, CG34171, CG34177, CG34178, CG34178-RA, CG34179, CG3419, CG34193, CG34196, CG34199, CG3420, CG34200, CG34202, CG34203, CG34206, CG34206-RA, CG34208, CG34212, CG34212-RB, CG34213,
CG34213-RA, CG34215, CG34219-RA, CG34224, CG34224-RA, CG34228, CG34229, CG34230, CG34231, CG34236, CG34242-RA, CG34244, CG34251, CG34267, CG34274, CG34277, CG34283, CG34288, CG34289, CG34290, CG34295, CG34299, CG34300, CG34305, CG34308,
CG34309, CG34310, CG34312, CG34315, CG34316, CG34317-RA, CG34318-RA, CG34338, CG34339-RB, CG34342, CG34345, CG34346-RD, CG34347, CG34348, CG34352-RA, CG34353, CG34354, CG34354-RE, CG34355, CG34357, CG34359-RC, CG3436, CG34364-RC, CG34367, CG34370,
CG34371-RA, CG34375, CG34375-RA, CG34376, CG34386, CG34396, CG34398, CG34398-RA, CG34400-RF, CG34408, CG34411-RB, CG34415-RC, CG34417, CG34427, CG34427-RA, CG34432, CG34432-RA, CG34451, CG34452-RB, CG34457, CG3448, CG3473, CG3500, CG3505, CG3513,
CG3515, CG3520, CG3534, CG3548, CG3587, CG3589, CG3594, CG3597, CG3609, CG3618, CG3625, CG3626, CG3632, CG3641, CG3651, CG3652, CG3655, CG3662, CG3679, CG3687, CG3698, CG3700, CG3702, CG3703, CG3704,
CG3706, CG3719, CG3726, CG3732, CG3735, CG3739, CG3744, CG3764, CG3770, CG3776, CG3777, CG3788, CG3793, CG3808, CG3815, CG3819, CG3829, CG3842, CG3847, CG3860, CG3862, CG3894, CG3902, CG3909, CG3918,
CG3919, CG3939, CG3955, CG3961, CG3984, CG4000, CG4004, CG40191, CG40191-RB, CG4020, CG4022, CG4025, CG4036, CG4037, CG4041, CG4042, CG4049, CG4066, CG4073, CG4074, CG4098, CG4115, CG4119, CG4133, CG4161,
CG4168, CG4174, CG4186, CG4198, CG4199, CG4210, CG42232, CG42237, CG42238, CG42238-RA, CG42240, CG42240-RA, CG42245, CG42245-RA, CG42246, CG42258, CG42260, CG42260-RA, CG42268, CG42269, CG42271, CG42272, CG42286-RA, CG42299, CG4230,
CG42303-RA, CG42304, CG42306, CG42307, CG42313-RA, CG42321-RH, CG42322, CG42322-RF, CG42324, CG42325, CG42327, CG42329, CG42329-RA, CG42330-RE, CG42331, CG42336, CG42337, CG42340, CG42343-RF, CG42353, CG42354, CG42363-RA, CG42364, CG42371, CG42372,
CG42372-RA, CG42374-RA, CG42379, CG4238, CG42380, CG42381, CG42382, CG42388-RF, CG42389-RG, CG4239, CG42392, CG42399, CG42402, CG42402-RA, CG42402-RC, CG42404, CG42445, CG42450, CG42458-RA, CG42486, CG42488, CG42492-RC, CG42493, CG42495, CG42496,
CG42497, CG42502, CG42507, CG42512, CG42514, CG42516, CG42523, CG42524, CG42525, CG42526, CG42535, CG42535-RA, CG42536, CG42536-RA, CG42537, CG42541, CG42542, CG42550-RA, CG42560-RA, CG42564, CG42568, CG42587, CG42588, CG4259, CG42594,
CG42613, CG42649, CG42662, CG42663, CG42663-RB, CG4267, CG42671, CG42674, CG42676, CG42680, CG4269, CG42694, CG42697, CG42699, CG42700, CG42704, CG42709, CG42724, CG42725-RA, CG42740-RA, CG42741, CG42747, CG42748, CG42750, CG42751,
CG4278, CG42784, CG42787-RA, CG42788, CG42789, CG42790-RA, CG42795, CG42798, CG42798-RA, CG42806-RB, CG4281, CG42810, CG42813-RA, CG42814-RA, CG42816, CG4282, CG42826, CG42831, CG42832, CG42833, CG42833-RA, CG42845-RA, CG42846, CG42846-RA, CG42847,
CG42855, CG4286, CG42867, CG4291, CG4293, CG4294, CG4297, CG4301, CG43062-RA, CG43066, CG43069, CG43070, CG43078, CG43083, CG43083-RA, CG43090, CG43092, CG43102, CG43103-RA, CG43108, CG43108-RA, CG43109, CG43113, CG43114, CG43116,
CG43121, CG43121-RA, CG43124, CG43124-RA, CG4313, CG43137, CG43139, CG43163, CG43165, CG43167, CG4318, CG43190, CG43191, CG43192, CG43203, CG43209, CG43210, CG43219, CG43221, CG43229, CG43230, CG43231, CG43237, CG43249, CG43251,
CG43273, CG4328, CG43293, CG43295, CG43315, CG43318, CG4332, CG43322, CG43324, CG43326, CG43329, CG43346, CG43347, CG43350, CG43367, CG43371, CG43373, CG4338, CG43389, CG43397, CG43400, CG43407, CG43445, CG43450, CG4346,
CG4360, CG4363, CG43630, CG43645, CG43646, CG43658, CG43659, CG43680, CG43693, CG43707, CG43725, CG43731, CG43736, CG43737, CG43739, CG43750, CG43755, CG43759, CG43783, CG43788, CG43795, CG43796, CG43797, CG43843, CG43844,
CG43845, CG43850, CG43861, CG43886, CG43897, CG4390, CG43902, CG43920, CG4393, CG43931, CG43954, CG43980, CG44006, CG44014, CG44037, CG4404, CG44040, CG44085, CG44088, CG4409, CG44090, CG44098, CG44139, CG44153, CG44194,
CG4424, CG44242, CG44245, CG44247, CG44249, CG44253, CG44257, CG44286, CG44290, CG44303, CG44314, CG44325, CG44341, CG4440, CG44422, CG44426, CG4446, CG44475, CG4452, CG4455, CG4459, CG4462, CG44623, CG4467, CG4476,
CG44774, CG44815, CG44836, CG44837, CG44838, CG4496, CG45002, CG45049, CG45067, CG45071, CG45084, CG45085, CG45086, CG45087, CG45088, CG45089, CG45092, CG45099, CG45101, CG45105, CG4511, CG45218, CG45263, CG45428, CG4554,
CG4565, CG4572, CG4577, CG4582, CG4586, CG4592, CG4594, CG4596, CG4598, CG4607, CG4610, CG4612, CG4615, CG4619, CG46244, CG4627, CG4629, CG46301, CG46303, CG46304, CG46306, CG46307, CG46308, CG46309, CG46310,
CG46311, CG46312, CG46314, CG46317, CG46318, CG46320, CG46339, CG46385, CG46491, CG4660, CG4676, CG4678, CG4681, CG4686, CG4712, CG4730, CG4733, CG4734, CG4741, CG4752, CG4757, CG4768, CG4789, CG4791, CG4806,
CG4815, CG4820, CG4822, CG4826, CG4829, CG4830, CG4831, CG4839, CG4842, CG4853, CG4854, CG4856, CG4860, CG4866, CG4880, CG4884, CG4887, CG4896, CG4911, CG4927, CG4935, CG4942, CG4945, CG4949, CG4956,
CG4957, CG4960, CG4970, CG4975, CG4984, CG4991, CG4995, CG5004, CG5013, CG5026, CG5039, CG5043, CG5050, CG5068, CG5079, CG5080, CG5087, CG5104, CG5107, CG5112, CG5114, CG5116, CG5122, CG5131, CG5134,
CG5135, CG5149, CG5151, CG5160, CG5167, CG5171, CG5174, CG5177, CG5180, CG5191, CG5196, CG5199, CG5214, CG5250, CG5254, CG5265, CG5273, CG5275, CG5281, CG5282, CG5290, CG5292, CG5323, CG5339, CG5340,
CG5348, CG5355, CG5359, CG5364, CG5377, CG5381, CG5386, CG5390, CG5399, CG5439, CG5445, CG5446, CG5447, CG5455, CG5466, CG5478, CG5506, CG5510, CG5515, CG5541, CG5550, CG5554, CG5555, CG5558, CG5565,
CG5567, CG5569, CG5592, CG5597, CG5608, CG5611, CG5639, CG5644, CG5646, CG5653, CG5674, CG5687, CG5697, CG5707, CG5708, CG5715, CG5726, CG5727, CG5742, CG5746, CG5758, CG5768, CG5770, CG5776, CG5781,
CG5787, CG5793, CG5800, CG5805, CG5808, CG5819, CG5822, CG5823, CG5828, CG5835, CG5839, CG5846, CG5849, CG5853, CG5860, CG5877, CG5880, CG5882, CG5885, CG5886, CG5888, CG5890, CG5892, CG5909, CG5910,
CG5913, CG5916, CG5921, CG5937, CG5946, CG5953, CG5958, CG5966, CG5973, CG5989, CG6000, CG6001, CG6005, CG6006, CG6013, CG6015, CG6023, CG6026, CG6028, CG6040, CG6044, CG6055, CG6067, CG6094, CG6106,
CG6125, CG6138, CG6144, CG6149, CG6154, CG6163, CG6178, CG6180, CG6184, CG6191, CG6195, CG6204, CG6209, CG6225, CG6230, CG6231, CG6254, CG6262, CG6276, CG6280, CG6282, CG6283, CG6287, CG6293, CG6301,
CG6310, CG6316, CG6321, CG6324, CG6325, CG6329, CG6330, CG6333, CG6340, CG6357, CG6398, CG6409, CG6418, CG6420, CG6421, CG6424, CG6425, CG6428, CG6429, CG6431, CG6435, CG6454, CG6462, CG6465, CG6470,
CG6479, CG6481, CG6482, CG6495, CG6497, CG6503, CG6511, CG6527, CG6553, CG6567, CG6574, CG6583, CG6607, CG6610, CG6638, CG6654, CG6656, CG6660, CG6664, CG6674, CG6676, CG6683, CG6685, CG6688, CG6689,
CG6695, CG6700, CG6701, CG6707, CG6709, CG6726, CG6738, CG6753, CG6761, CG6763, CG6765, CG6766, CG6785, CG6788, CG6791, CG6800, CG6805, CG6830, CG6833, CG6834, CG6839, CG6847, CG6854, CG6857, CG6867,
CG6878, CG6893, CG6908, CG6912, CG6922, CG6923, CG6927, CG6928, CG6937, CG6959, CG6962, CG6974, CG6983, CG6984, CG6985, CG6994, CG7006, CG7011, CG7016, CG7029, CG7044, CG7054, CG7058, CG7071, CG7079,
CG7091, CG7096, CG7101, CG7110, CG7115, CG7120, CG7130, CG7139, CG7140, CG7142, CG7148, CG7149, CG7156, CG7166, CG7168, CG7173, CG7182, CG7183, CG7194, CG7213, CG7220, CG7222, CG7227, CG7231, CG7236,
CG7239, CG7251, CG7264, CG7272, CG7275, CG7289, CG7295, CG7299, CG7322, CG7326, CG7329, CG7330, CG7341, CG7362, CG7365, CG7367, CG7368, CG7369, CG7370, CG7376, CG7378, CG7379, CG7381, CG7382, CG7384,
CG7386, CG7394, CG7402, CG7407, CG7408, CG7420, CG7453, CG7460, CG7484, CG7488, CG7509, CG7518, CG7523, CG7530, CG7536, CG7542, CG7546, CG7548, CG7556, CG7557, CG7564, CG7565, CG7568, CG7573, CG7582,
CG7600, CG7627, CG7631, CG7632, CG7646, CG7653, CG7656, CG7675, CG7685, CG7692, CG7706, CG7714, CG7720, CG7724, CG7728, CG7737, CG7744, CG7745, CG7772, CG7781, CG7785, CG7806, CG7810, CG7824, CG7829,
CG7841, CG7849, CG7857, CG7871, CG7878, CG7879, CG7896, CG7903, CG7906, CG7914, CG7916, CG7920, CG7943, CG7950, CG7953, CG7966, CG7968, CG7970, CG7974, CG7985, CG7987, CG7991, CG7997, CG8001, CG8003,
CG8004, CG8006, CG8010, CG8020, CG8026, CG8031, CG8032, CG8034, CG8036, CG8042, CG8043, CG8051, CG8054, CG8060, CG8064, CG8066, CG8067, CG8079, CG8086, CG8087, CG8089, CG8093, CG8097, CG8112, CG8128,
CG8132, CG8138, CG8142, CG8149, CG8155, CG8159, CG8163, CG8173, CG8176, CG8180, CG8185, CG8187, CG8191, CG8195, CG8197, CG8204, CG8229, CG8236, CG8237, CG8243, CG8245, CG8248, CG8249, CG8272, CG8278,
CG8281, CG8289, CG8298, CG8301, CG8312, CG8314, CG8319, CG8321, CG8323, CG8326, CG8349, CG8353, CG8360, CG8366, CG8369, CG8372, CG8379, CG8389, CG8401, CG8405, CG8419, CG8420, CG8435, CG8446, CG8446-RE,
CG8460, CG8461, CG8475, CG8478, CG8492, CG8500, CG8507, CG8516, CG8519, CG8520, CG8526, CG8531, CG8534, CG8539, CG8545, CG8547, CG8564, CG8578, CG8584, CG8586, CG8600, CG8613, CG8617, CG8620, CG8641,
CG8642, CG8661, CG8671, CG8673, CG8675, CG8677, CG8679, CG8726, CG8728, CG8736, CG8738, CG8765, CG8768, CG8773, CG8774, CG8777, CG8778, CG8785, CG8788, CG8810, CG8814, CG8834, CG8839, CG8850, CG8852,
CG8861, CG8870, CG8892, CG8908, CG8910, CG8915, CG8916, CG8924, CG8925, CG8927, CG8929, CG8939, CG8944, CG8945, CG8950, CG8958, CG8997, CG9003, CG9008, CG9010, CG9014, CG9016, CG9018, CG9030, CG9040,
CG9067, CG9068, CG9084, CG9107, CG9114, CG9121, CG9133, CG9135, CG9143, CG9147, CG9150, CG9167, CG9171, CG9175, CG9205, CG9215, CG9216, CG9240, CG9243, CG9259, CG9265, CG9269, CG9281, CG9287, CG9300,
CG9302, CG9304, CG9316, CG9328, CG9330, CG9331, CG9332, CG9344, CG9346, CG9356, CG9368, CG9377, CG9380, CG9389, CG9391, CG9395, CG9399, CG9400, CG9406, CG9411, CG9427, CG9436, CG9449, CG9451, CG9452,
CG9467, CG9469, CG9480, CG9485, CG9500, CG9503, CG9512, CG9515, CG9525, CG9536, CG9541, CG9547, CG9577, CG9578, CG9586, CG9590, CG9599, CG9609, CG9624, CG9626, CG9628, CG9631, CG9643, CG9645, CG9646,
CG9649, CG9663, CG9664, CG9667, CG9674, CG9689, CG9691, CG9706, CG9708, CG9717, CG9727, CG9733, CG9737, CG9743, CG9752, CG9760, CG9775, CG9784, CG9795, CG9798, CG9799, CG9803, CG9806, CG9812, CG9813,
CG9815, CG9837, CG9839, CG9861, CG9875, CG9877, CG9890, CG9896, CG9902, CG9903, CG9915, CG9917, CG9919, CG9920, CG9921, CG9922, CG9932, CG9933, CG9945, CG9953, CG9966, CG9967, CG9970, CG9981, CG9997,
chas, ChAT, chb, Chc, Chchd2, Chchd3, Chd1, Chd64, CheA46a, CheA56a, CheA75a, CheA84a, CheA87a, CheB38a, CheB38c, CheB42c, CheB42c-RA, CheB53b, CheB93b, CheB93b-RA, cher, CHES-1-like, CHES-1-like-RA, CHES-1-like-RB, Chi,
chic, chico, chif, chinmo, chk, CHKov2, ChLD3, chm, chm-RA, Chmp1, chn, CHOp24, chp, Chpf, Chrac-14, Chrac-16, chrb, Chro, Chsy, ChT, Cht10, Cht2, Cht4, Cht6, Cht8,
ci, CIA30, Ciao1, CIAPIN1, cib, cic, cin, cindr, Cip4, Cip4-RB, Cipc, Cirl, Cisd2, Ciz1, ck, Cka, CkIalpha, CkIIalpha, CkIIalpha-i1, CkIIalpha-i3, CkIIbeta, ckn, Cks30A, Cks85A, cl,
Claspin, Clbn, Clc, ClC-a, ClC-c, Clic, CLIP-190, Cln3, Cln7, clos, ClpX, clt, clu, cm, cmb, cmet, Cmpk, cmpy, cn, cN-IIIB, cnc, Cndp2, CngA, Cngl, cnk,
CNMaR, cnn, cno, Cnot4, CNPYb, CNT2, Cnx14D, Cnx99A, Coa7, cold, colt, comm, comm3, comt, Con, Cont, conv, Coop, Coq10, Coq2, Coq7, Coq9, cora, CoRest, Corin,
corn, coro, corolla, cort, Cortactin, corto, Cow, Cox17, COX4, COX5A, COX5B, COX6B, COX7AL2, COX7B, COX7C, COX7CL, COX8, Cp110, Cp110-RC, Cp15, Cp190, Cp7Fb, cpa, cpb, Cpes,
Cph, Cpn, cpo, Cpr, Cpr12A, Cpr30F, Cpr47Eb, Cpr47Ec, Cpr47Ef, Cpr47Eg, Cpr49Aa, Cpr49Ae, Cpr49Af, Cpr49Af-RA, Cpr49Ah, Cpr50Ca, Cpr51A, Cpr56F, Cpr60D, Cpr64Aa, Cpr65Av, Cpr65Ea, Cpr65Ea-RA, Cpr65Eb, Cpr65Ec,
Cpr67B, Cpr67Fa1, Cpr67Fb, Cpr72Ea, Cpr72Eb, Cpr72Ec, Cpr73D, Cpr76Ba, Cpr76Bb, Cpr76Bc, Cpr78Cb, Cpr92A, Cpr92F, Cpr97Ea, Cpsf100, Cpsf160, Cpsf5, Cpsf73, CPT2, cpx, CR14117, Crag, cranky, CRAT, crb,
crc, CrebA, CrebB, CREG, Creld, Crk, crm, CRMP, croc, crok, crol, CROT, crp, crq, Crtc, cry, Crz, CrzR, Cse1, Csgalnact, Csk, CSN1b, CSN3, CSN5, CSN6,
CSN7, CSN8, Csp, CstF50, CstF64, csw, ct, CT19744, CtBP, CTCF, Ctf4, Cth, CtIP, ctp, Ctps, Ctr1B, Ctr1C, Ctr9, ctrip, CtsB, CtsK1, CtsK2, CtsL1, CtsL4, cu,
cue, cuff, Cul1, Cul3, Cul4, Cul5, Cul6, cutlet, cv, cv-2, cv-c, cv-d, cwo, cyc, CycA, CycB, CycB3, CycC, CycE, CycG, CycH, CycH-RA, CycT, CycY, Cyfip,
CYLD, Cyp1, Cyp12a5, Cyp12c1, Cyp12e1, Cyp28a5, Cyp28d1, Cyp301a1, Cyp303a1, Cyp308a1, Cyp309a1, Cyp310a1, Cyp312a1, Cyp313a2, Cyp313a3, Cyp313a5, Cyp316a1, Cyp317a1, cyp33, Cyp40, Cyp4ac1, Cyp4ac2, Cyp4ac3, Cyp4ae1, Cyp4d14,
Cyp4d2, Cyp4d20, Cyp4d8, Cyp4e1, Cyp4e2, Cyp4g15, Cyp4p1, Cyp4p2, Cyp6a13, Cyp6a16, Cyp6a19, Cyp6a20, Cyp6a22, Cyp6a9, Cyp6d2, Cyp6g1, Cyp6t1, Cyp6w1, Cyp9c1, Cyp9h1, cype, Cypl, cyr, Cys, CysRS,
cyst, Cyt-b5, Cyt-b5-r, Cyt-c-d, Cyt-c-p, Cyt-c1, Cyt-c1L, D, D12, D19A, D19B, D2hgdh, da, DAAM, Daao1, Daao2, Dab, dac, Dad, Dad1, daed, dah, dally, dan, danr,
dao, dap, Dap160, dar1, Dark, DAT, dati, Datp, daw, Daxx, Dbct, dbe, dbeta3GnT, dbo, Dbp45A, Dbp73D, dbr, dC1GalT6, dcma, dco, Dcp-1, DCP1, DCP2, Dcps, Dcr-1,
Dcr-2, Dcr-2-RA, DCTN2-p50, DCTN3-p24, DCTN4-p62, DCTN5-p25, DCTN6-p27, DCX-EMAP, Dd, Ddc, Ddr, Ddx1, Deaf1, Debcl, Decay, Def, DEF8, Dek, Dek-RC, del, Den1, DENR, Der-1, Der-2, Desat1,
Det, Df31, Dfd, Dgat2, Dgk, Dgkepsilon, dgo, Dgp-1, dgrn, dgt1, dgt2, dgt3, dgt5, dgt6, Dh31-R, Dh31-R-RA, Dh44, Dh44-R1, Dh44-R2, Dhc16F, Dhc36C, Dhc64C, Dhc98D, dhd, Dhit,
Dhod, DhpD, Dhpr, Dhx15, dia, Diap1, Diap2, Dic1, Dic61B, did, Diedel, Dif, dikar, dila, dimm, DIP-alpha, Dip-B, DIP-beta, Dip-C, DIP-delta, DIP-epsilon, DIP-eta, DIP-gamma, DIP-iota, DIP-kappa,
DIP-theta, DIP-zeta, DIP2, Dis3, Dis3-RA, Dis3l2, disco, disco-r, DJ-1alpha, dj-1beta, dl, Dlc90F, dlg1, Dlg5, Dlic, Dlip3, Dll, dlp, dm1, DMAP1, Dmel\CG30456, dmGlut, dmpd, dmrt93B, DmsR-1-RA,
dmt, Dmtn, Dna2, Dnaaf4, Dnaaf5, Dnaaf6, DnaJ-1, DnaJ-60, DnaJ-H, DnaJ-H-RB, DNAlig3, DNAlig4, DNaseII, dnc, dnk, dnr1, dnt, Doa, dob, Doc1, Doc3, dock, dod, Dok, Dolk,
dom, dome, dop, Dop1R1, Dop1R2, Dop2R, DopEcR, dor, Dora, dos, Dp, dp-RC, Dp1, dpa, DPCoAC, Dph1, Dph2, Dph4, Dph5, Dpit47, Dpm2, Dpm3, dpp, Dpp10, dpr1,
dpr10, dpr11, dpr12, dpr12-RB, dpr13, dpr13-RB, dpr14, dpr15, dpr15-RA, dpr16, dpr17, dpr17-RA, dpr18, dpr19, dpr2, dpr20, dpr3, dpr3-RA, dpr4, dpr5, dpr6, dpr7, dpr8, dpr9, DptB,
DptB-RA, dpy, Dpy-30L1, Drak, Drat, drd, dre4, Dredd, Dref, Drep-2-RC, Drep1, Drep2, Drep3, Drep4, Drgx, drk, drl, Drl-2, drm, drn, Dro, dro4-RA, dro6-RA, Droj2, Dronc,
drongo, drongo-RC, drongo-RE, drosha, Drp1, drpr, Drsl3, Drsl4, Drsl6, DS00941.11, dsb, Dscam1, Dscam2, Dscam3, Dscam4, dsd, dsd-RA, Dso1, Dso2, Dsor1, Dsp1, dsx, dsx-c73A, Dtg, dtn,
Dtwd2, Duba, DUBAI, Duox, dup, Dup99B, Dus1, Dus2, Dus4, dve, dwg, dx, Dyb, Dyb-RC, dyl, Dyrk2, Dyrk3, Dyro, Dys, Dysb, dysc, dysf, DZIP1, E(bx), E(Pc),
e(r), E(spl)m2-BFM, E(spl)m3-HLH, E(spl)m6-BFM, E(spl)m7-HLH, E(spl)m8-HLH, E(spl)mbeta-HLH, E(spl)mdelta-HLH, E(spl)mgamma-HLH, E(var)3-9, e(y)2b, e(y)3, E2f1, E2f2, E3, Eaat1, Eaat2, EAChm, Eaf, Eaf6, eag, ear, eas, east, east-RB,
Eb1, Eb1-RA, Eb1-RF, ebd1, ebd2, ebi, ec, ecd, Echs1, EcR, ect, ect-RA, Ect3, ed, ed-RA, Edc3, edl, EDTP, eEF1alpha1, eEF1alpha2, eEF1beta, eEF1delta, eEF1gamma, eEF2, eEF5,
eEFSec, Efa6, eff, Efhc1.1, Efhc1.2, Efr, Egfr, Egfrap, egg, egh, egl, Eglp1, Eglp4, Egm, egr, Eh, Ehbp1, eIF1, eIF1A, eIF2alpha, eIF2B-gamma-RA, eIF2Balpha, eIF2Bdelta, eIF2Bepsilon, eIF2beta,
eIF2Bgamma, eIF2D, eIF2gamma, eIF3a, eIF3b, eIF3d1, eIF3f1, eIF3h, eIF3i, eIF3j, eIF3k, eIF3l, eIF3m, eIF4A, eIF4E-5-RA, eIF4E1, eIF4E5, eIF4E6, eIF4EHP, eIF4G1, eIF4G2, eIF4H1, eIF4H2, eIF5, eIF5B,
eIF5B-RB, eIF6, Eig71Ed, Eig71Eg, Eig71Eg-RA, Eig71Eh, Eig71Eh-RA, Eig71Ei, Eip63E, Eip63F-1, Eip74EF, Eip75B, Eip78C, Eip93F, Ekar, Ela-RB, Elal, elav, elB, Elba2, elfless, Elk, elk-RA, elm, Elo68beta,
EloA, EloB, EloC, Elovl7, Elp1, Elp2, Elp3, Elp5, Elp6, Elys, ema, emb, emc, EMC1, EMC2A, EMC2B, EMC3, EMC4, EMC5, EMC6, EMC7, EMC8-9, emp, EMRE, ems,
en, ena, enc, EndoA, EndoB, EndoG, EndoGI, endos, Eno, enok, enok-RA, ens, ens-RA, Ent1, Ent2, Ent3, Eogt, Epac, Epg5, Ercc1, eRF1, eRF3, ergic53, erm, Ero1L,
ERp44, ERp60, ERR, esc, escl, esn, Esp, Est-P, Est-Q, Esyt2, et, Etf-QO, ETH, ETHR, ETHR-RA, Etl1, Ets21C, Ets65A, Ets96B, Ets97D, Ets98B, euc, eve, Evi5, ewg,
ex, exd, Exd2, exex, Exn, Exo70, Exo84, exo84-RA, exu, ey, eya, eyg, eyg-RA, eys, f, f-cup, Fa2h, Faa, fab1, Fadd, faf, Fak, fal, Fam92, Fancd2,
FANCI, Fancm, fand, fas, fas-RA, Fas1, Fas2, Fas3, FASN1, fat-spondin, Fatp1, Fatp2, Fatp3, fax, fbl, Fbl6, fbp, Fbw5, Fbxl4, Fbxl7, FBXO11, fd102C, fd59A, fd96Ca, fd96Cb,
Fdh, fdl, Fdx2, FeCH, Fem-1, Fen1, fend, feo, FER, Fer1, Fer1HCH, Fer1HCH-RB, Fer2LCH, Fer3, Fgop2, Fhos, Fib, Fibp, Fic, fid, Fie, Fife, Fili, Fili-RC, Fim,
Fim-RC, Fim-RD, fipi, FipoQ, firl, fit, Fit1, Fit2, Fitm, fiz, Fkbp12, Fkbp14, Fkbp39, Fkbp59, fkh, fl(2)d, Flacc, Flad1, flap, FLASH, flfl, fliI, fln, Flo1, Flo2,
flr, flw, Fmo-2, Fmr1, FMRFaR, fmt, fne, Fnta, fog, foi, fok, fon, for, form3, form3-RA, FoxK, FoxL1, foxo, FoxP, Fpgs1, Fpps, fra, fra-RA, frac, fray,
frc, fred, fred-RA, fred-RB, frj, Frl, frma, Frmd5, Frq, Frq1, Frq2, frtz, fru, fry, Fs, fs(1)h, fs(1)N, fs(1)Yb, Fs(2)Ket, fs(2)ltoPP43, fs(2)ltoPP43-RA, fs(2)ltoPP43-RB, fsd, Fsn, ft,
ftz-f1, fu, Fuca, FucT6, FucTA, FucTB, Fum1, Fur1, Fur2, fusl, futsch, fuz, fwd, fwe, fws, fz, fz2, fz3, fz4, fzo, fzr, g, G6P, G9a, GAA1,
GABA-B-R1, GABA-B-R2, GABA-B-R3, Gabat, GABPI, Gad1, Gadd45, Gal, Gale, galectin, galectin-RA, galene, Galk, galla-1, galla-2, Galphaf, Galphai, Galphao, Galphaq, Galphas, GalT1, gammaCOP, gammaSnap2, gammaTub23C, gammaTub37C,
GAPcenA, Gapdh1, Gapdh2, Gart, garz, Gasp, Gasz, Gat, GatB, GatC, gb, Gba1b, gbb, Gbeta13F, Gbeta5, Gbeta76C, Gbp1, Gbp2, Gbp3, Gbs-70E, Gbs-76A, GC, GC1, Gcat, GCC185,
gce, gce-RA, GckIII, gcl, Gclc, Gclm, Gcn2, GCS2alpha, GCS2beta, Gdap2, Gdh, Gdi, gdl, gdl-ORF39, Ge-1, Gef26-RC, GEFmeso, gek, Gel, gem, Gem2, Gem3, geminin, Gen, Gfat2,
Gfrl, gft-RB, gfzf, Gga, Ggamma1, Ggamma30A, Ggt-1, gh06087, ghi, gi21430910, gig, GILT1, GILT2, GILT3, Gint3, Gip, Girdin, gish, Git, Gk2, gkt, GLaz, GLaz-RA, GlcAT-I, GlcAT-P,
GlcAT-S, GlcT, Gld, Gld2, Gle1, glec, Glg1, Gli, GlnRS, glo, Glo1, glob1, GLS, Glt, glu, GluClalpha, GluProRS, GluRIA, GluRIB, GluRIIA, GluRIIE, GluRS-m, Glut1, Glut4EF, Glycogenin-RB,
Glyctk, Glyp, GlyRS, Glys, GlyT, GM130, Gmap, Gmer, Gmppa, GNBP-like3, GNBP1, GNBP2, GNBP3, Gnmt, Gnpat, gny, goe, gogo, gol, Golgin104, gom, Gorab, Gos28, Got1, Got2,
Got2-RA, Gp150, Gp150-RC, Gp210, Gp93, Gpat4, Gpdh1, Gpdh2, Gpdh3, Gpi1-RA, Gpo1, gpp, Gprk2, gprs, Gr22b, Gr22e, Gr22f, Gr32a, Gr39a, Gr39b, Gr47a, Gr47b, Gr58a, Gr59c, Gr5a,
Gr63a, Gr64a, Gr64d, Gr64e, Gr66a, Gr94a, Gr97a, Graf, GramD1B, Grasp65, grau, Grd, grh, grim, Grip163, Grip71, Grip75, Grip84, grk, Grl36b, GrlHz, grn, grnd, gro, grp,
Grp170, grsm, Grx1, Grx1t, gs, Gs1, Gs1l, Gs2, Gsc, GstD1, GstD2, GstD3, GstD6, GstD7, GstD9, GstD9-RA, GstE10, GstE13, GstE14, GstE2, GstE3, GstE6, GstE7, GstE8, GstO1,
GstO2, GstO3, GstS1, GstT3, GstZ1, GstZ2, Gtp-bp, Gtpx, gudu, Gug, gukh, GV1, gw, GXIVsPLA2, GYC, Gyc32E, Gyc76C, Gyc88E, Gyc89Da, Gycalpha99B, Gycbeta100B, Gyg, gzl, H, H15,
Hacd1, Hacd2, Hacl, Had1, haf, haf-RA, Hakai, ham, hang, Hap40, Hat1, hay, Hayan, hb, hbn, hbs, hbs-RB, HBS1, hbt, hd, HDAC1, HDAC11, HDAC4, HDAC4-RB, HDAC6,
HDAC6-RB, heca, HDC14119, hdly, hdm, hebe, hec, Hecw, heix, Hel25E, Hel89B, Helz, Hem, HemK1, hemo, Hen1, hep, heph, HERC2, Herc4, Herp, Hers, Hesr, Hex-A, Hex-C,
Hexim, Hgsnat, HGTX, Hibch, hid, hig, Hil, HINT1, HIP, HIP-R, Hip1, Hip14, HipHop, Hipk, HIPP1, Hira, hiro, His1:CG33864, His2Av, His3.3A, His3.3B, His4:CG31611, HisCl1, HisRS, HisT,
hiw, Hk, hkb, HLH4C, hlk, Hmbs, Hmgcl, Hmgcr, HmgD, Hmgs, HmgZ, Hml, Hmr, Hmt-1, Hmt4-20, hmw, Hmx, Hn, Hnf4, hng2, hng3, HnRNP-K, Ho, hob, hoe1,
hoe2, hoip, homer, homer-RB, hop, Hou, how, HP1b, HP5, HP5-RB, HP6, Hph, hpo, hppy, Hpr1, HPS1, HPS4, Hr3, Hr38, Hr39, Hr4, Hr51, Hr78, Hr96, Hrb27C,
Hrb87F, Hrb98DE, Hrd3, hrg, Hrs, Hs2st, Hs3st-A, Hs3st-B, Hs6st, Hsc20, Hsc70-1, Hsc70-3, Hsc70-4, Hsc70-5, Hsdl2, Hsepi, Hsp110, Hsp22, Hsp23, Hsp26, Hsp60A, Hsp67Bc, Hsp68, Hsp70Ba, Hsp83,
HSPBAP1, HSPC300, hth, htk, htl, HtrA2, hts, htt, Hus1-like, HUWE1, hwt, Hyccin, Hydr1, Hydr2, Hyls1, hyx, IA-2, Ibf1, Ibf2, ICA69, Ice1, Ice2, ich, Icmt, ics,
idc, Ide, Idgf1, Idgf2, Idgf3, Idgf4, Idgf5, Idgf6, Idh, Idh-RC, Idh3a, Idh3b, Idi, Ids, Idua, if, ifc, Ifrd1, IFT52, IFT54, igl, Ih, Ih-RF, Ih-RH, ihog,
IKKbeta, IKKepsilon, IleRS, IleRS-m, Ilk, Ilp4, Ilp5, Ilp6, Ilp8, IM18, IM33, imd, Imp, ImpE2, ImpE3, ImpL1, ImpL1-RA, ImpL2, in, inaC, inaE, inaF-D, inc, Incenp, ind,
Indy, ine, Ing3, Ino80, Inos, INPP5E, InR, insb, insc, insv, IntS12, IntS14, IntS2, IntS4, IntS6, IntS8, inv, Invadolysin, Inx2, Inx3, Ip259, IP3K1, IP3K1-RA, IP3K2, Ip6k,
IPIP, Ipk1, Ipk2, iPLA2-VIA, Ipo9, Ipp, Ir-RC, Ir48c, Ir54a, Ir56a, Ir60e, Ir64a, Ir68a, Ir75c, Ir76b, Ir7a, Ir85a, Ir85a-RA, Ir87a, Ir94e, Ir94f, Ir94g, Irbp, Irc, ire-1-RC,
Ire1, Iris, Irk1, Irk2, Irk2-RB, Irp-1A, Irp-1B, IRSp53, isoQC, Iswi, ItgaPS5, Itgbn, ITP, itpl1, itpl2, Itpr, ix, Iyd, Jabba, jagn, jar, Jarid2, Jasper, jb, jbug,
jdp, jeb, jef, jet, jet-RA, Jhbp12, Jhbp13, Jhbp2, Jhe, Jhe2, Jheh1, Jheh2, Jheh3, JhI-21, JhI-26, jigr1, JIL-1, jim, jing, JMJD6, JMJD7, jog-RB, Jon25Bii, Jon44E, Jon65Ai,
Jon65Aiv, Jon74E, Jon99Ci, jp, Jra, JTBR, jub, jumu, Jupiter, jus, jv, jvl, KaiR1D, kairos, Kank, Kap-alpha3, Kap3, kappaTry, kar, Karl, Karl-RB, Karybeta3, kat-60L1, Kat60, katanin-60-RA
